microRNA set: neurofilament (GO:0005883)
Species: Rattus norvegicus
Database: miEAA, GO Annotations indirect mature

microRNAs (1):
rno-miR-187-3p
